Dehydroepiandrosterone Sulfate
Homo sapiens, Harmonizome dataset CTD Gene-Chemical Interactions

A steroid sulfate that is the 3-sulfate of dehydroepiandrosterone. (Chemical Entities of Biological Interest Ontology, CHEBI_16814)

Link: http://ctdbase.org/detail.go?type=chem&acc=D019314
Set type: chemical
Association: gene-chemical associations by manual literature curation
Measurement: association by literature curation

Genes (19):
ABCB11, BCL2, BCL2L1, CYP3A4, CYP3A7, FOS, IL1B, MAPK1, NAT1, PPARA, PRL, SLC10A6, SLC22A11, SLC22A12, SLC22A7, SLC22A8, SLC22A9, SRC, STS
